LTBP1 (Homo sapiens): relations recorded in curated interaction databases

LTBP1 interacts with ALKBH3 (BioGRID) [PMID 25944111]; ATN1 (IntAct/BioGRID/HPRD) [PMID 16713569]; BCHE (IntAct/BioGRID) [PMID 28514442, 33961781]; BRD3 (BioGRID) [PMID 30554943]; C1orf54 (BioGRID) [PMID 33961781]; CACNA1A (IntAct/BioGRID) [PMID 21078624]; CCL3 (BioGRID) [PMID 33961781]; CDH16 (BioGRID) [PMID 33961781]; CDH23 (BioGRID) [PMID 33961781]; CDH5 (IntAct/BioGRID) [PMID 28514442, 33961781]; CEACAM8 (BioGRID) [PMID 33961781]; CHMP4C (BioGRID) [PMID 31586073]; CHRNE (BioGRID) [PMID 33961781]; CSN1S1 (IntAct/BioGRID) [PMID 28514442, 33961781]; CUL3 (BioGRID) [PMID 35563538]; DEFA5 (IntAct/BioGRID) [PMID 28514442, 33961781]; EFEMP1 (IntAct/BioGRID) [PMID 28514442, 33961781]; ESR1 (IntAct/BioGRID) [PMID 34591612]; FAM20C (IntAct) [PMID 22582013]; FBLN2 (BioGRID) [PMID 33961781]; FBLN5 (BioGRID) [PMID 33961781]; FBN1 (IntAct/HPRD) [PMID 12429738]; FBN2 (IntAct/HPRD) [PMID 12429738]; FBXO6 (BioGRID) [PMID 22268729]; FN1 (BioGRID/HPRD) [PMID 8756760, 25369932].
LTBP1 interacts with FOXA1 (IntAct/BioGRID) [PMID 34591612]; GINM1 (IntAct/BioGRID) [PMID 26186194, 28514442, 33961781]; HDAC2 (BioGRID) [PMID 30737378]; HLA-DPA1 (IntAct/BioGRID) [PMID 26186194, 28514442, 33961781]; HOXA1 (IntAct/BioGRID) [PMID 21653829]; HTRA1 (BioGRID) [PMID 25369932]; IFITM1 (BioGRID) [PMID 33961781]; IGFBP3 (BioGRID/HPRD) [PMID 12962157]; IGFBP5 (BioGRID) [PMID 12962157]; ITGB5 (HPRD) [PMID 12358597]; KBTBD7 (IntAct/BioGRID) [PMID 28514442, 33961781]; KLRG2 (IntAct/BioGRID) [PMID 28514442, 33961781]; LOXL3 (IntAct/BioGRID) [PMID 28514442, 33961781]; MAPT (IntAct) [PMID 35063084]; MED23 (IntAct/BioGRID) [PMID 25281560]; MMP10 (IntAct/BioGRID) [PMID 28514442, 33961781]; MMP3 (IntAct/BioGRID) [PMID 28514442, 33961781]; NINL (BioGRID) [PMID 26485645]; NOTCH2 (BioGRID) [PMID 33961781]; NOTCH3 (BioGRID) [PMID 25190493]; NRSN1 (BioGRID) [PMID 33961781]; NTN5 (BioGRID) [PMID 33961781]; ODAPH (IntAct/BioGRID) [PMID 28514442]; PCDH12 (IntAct/BioGRID) [PMID 28514442, 33961781]; PCDH20 (IntAct/BioGRID) [PMID 28514442, 33961781].
LTBP1 interacts with PCDHA12 (IntAct/BioGRID) [PMID 28514442]; PCDHA4 (IntAct/BioGRID) [PMID 28514442, 33961781]; PCDHB11 (IntAct/BioGRID) [PMID 28514442, 33961781]; PCDHB6 (BioGRID) [PMID 33961781]; PCDHGA5 (IntAct/BioGRID) [PMID 28514442, 33961781]; PCDHGA6 (BioGRID) [PMID 33961781]; PCDHGA7 (BioGRID) [PMID 33961781]; PCDHGA9 (BioGRID) [PMID 33961781]; PCDHGB2 (BioGRID) [PMID 33961781]; PCDHGB4 (IntAct/BioGRID) [PMID 28514442, 33961781]; PCDHGC5 (BioGRID) [PMID 33961781]; PRKCG (IntAct/BioGRID) [PMID 31980649]; PRKN (BioGRID) [PMID 35256949]; PTPN4 (IntAct/BioGRID) [PMID 27880917]; RETNLB (BioGRID) [PMID 33961781]; RIGI (BioGRID) [PMID 32513696]; RNF31 (BioGRID) [PMID 27545878]; SMURF1 (BioGRID) [PMID 23184937]; SNX27 (BioGRID) [PMID 34315543]; SPHK1 (IntAct) [PMID 25216046]; TGFB1 (IntAct/DIP/BioGRID) [PMID 10930463, 12429738, 21677751]; TGM2 (HPRD) [PMID 9060478]; TGOLN2 (BioGRID) [PMID 35696571]; VIRMA (BioGRID) [PMID 29507755]; VWCE (IntAct/BioGRID) [PMID 28514442, 33961781].
LTBP1 interacts with YWHAE (BioGRID) [PMID 23472066]; ZFP41 (IntAct/BioGRID) [PMID 26186194, 28514442, 33961781]; ZNF131 (BioGRID) [PMID 26841866]; ZNF408 (IntAct/BioGRID) [PMID 28514442, 33961781]; ZNF598 (BioGRID) [PMID 28685749].